# leukodystrophy, adult-onset, autosomal dominant, without amyloid angiopathy

Organism: Homo sapiens
Source: GenCC gene-disease validity submissions

Genes (1):
- CST3 (cystatin C): limited (autosomal dominant, ClinGen) PMID:24309898 PMID:38489591

Identifier: MONDO:0979226
